Penile cancer adult
Homo sapiens, Enrichr library Rare Diseases GeneRIF ARCHS4 Predictions

Set type: genes associated with a disease
Resource: https://www.ncbi.nlm.nih.gov/gene/about-generif

Genes (200):
TAOK2, STX11, NINJ1, PIM3, ACSL1, MGAT4B, FNDC3B, PVR, MCL1, ADGRE5, TRIM25, TICAM1, RAPGEF1, PCNX3, TNFRSF14, WDR81, SZRD1, PRKCD, NDST1, MYOF, CEBPB, TBC1D2B, ISY1-RAB43, TAP1, ARHGEF11,
PLXNB2, TNFAIP2, WDR1, PHRF1, TNFRSF1A, MINK1, PPARD, AP5B1, MBD2, RRBP1, KHNYN, RXRA, MAN2B1, TEP1, ZC3H12A, EHD4, ARHGEF18, OGFR, EHD1, STAT6, NLRC5, DNM2, TLN1, ACTN1, RAB35,
GNAI2, TNFRSF1B, TMBIM1, SPSB1, RELB, SLC38A10, NFKB1, TRAPPC10, MMP14, ICAM1, HLA-A, SQSTM1, GRINA, ERF, GAK, TYK2, GRN, FURIN, CYTH1, TPM4, MYH9, TNIP1, VASP, NOP9, GBP2,
CHST15, MAP3K11, TGOLN2, ECE1, ZDHHC5, PXDC1, PPP6R1, SQOR, NFKB2, RAB5C, BCL9L, PACSIN2, SUN2, KLF13, TMEM259, GNS, MOGS, EML3, ZYX, NUCB1, GNB2, RNF19B, SLC4A2, PIEZO1, UBE2Z,
ATP13A3, PATL1, ERGIC1, PNPLA6, IGF2R, MAPKAPK2, PFKFB3, SLC16A3, STAT3, ABCD1, FAM120A, CSRNP1, CSK, INF2, MAFK, APH1A, EFHD2, ELL, TGFBR2, NOTCH2, MVP, CAPN2, ACTN4, AHR, EHBP1L1,
ARHGEF2, PALM2AKAP2, PML, NIBAN2, KDM5C, H6PD, NOD2, SEC16A, CAPNS1, GANAB, CHPF2, PI4K2B, SERPINB8, REXO1, P4HB, ELF4, SEPTIN9, PTPN1, DIAPH1, NBEAL2, PACS1, ARAP1, LMNA, KDM2A, ABCC1,
RIPK1, MYO1C, SURF4, TMEM127, AKT1, MGAT1, CERS2, UPF1, LRP10, SBNO2, ZNFX1, SH3BP1, MSN, N4BP1, FLII, PICALM, IL13RA1, INPPL1, ACTR2, CTDSP1, ACTR3, LASP1, SDF4, TGFB1, LAMP1,
ANAPC2, FOSL2, SEC61A1, IL4R, ADAM9, PXN, BCL3, RPS6KA4, GAA, PPP1R18, CMTR1, ANXA11, FBRS, TFE3, ITGB1, CHMP4B, PARP10, TCIRG1, PARP4, PIK3R5, JOSD1, HELZ2, MYO9B, SUPT6H, FLNA
